# regulation of B cell differentiation

Organism: Danio rerio
Source: Gene Ontology annotations
Aspect: biological process
Evidence codes: IEA electronic annotation

Any process that modulates the frequency, rate or extent of B cell differentiation.

Genes annotated directly (1):
- nfam1 (NFAT activating protein with ITAM motif 1): involved in, IEA

Identifier: GO:0045577
Synonyms: regulation of B lymphocyte differentiation; regulation of B-cell differentiation; regulation of B-lymphocyte differentiation
Parent terms: is a regulation of lymphocyte differentiation; is a regulation of B cell activation
Regulates: regulates B cell differentiation
